Pan-neuronal cell, Brain
Homo sapiens, CellMarker 2.0

Papers: Decoding Neuronal Diversification by Multiplexed Single-cell RNA-Seq. Stem cell reports 2021 (PMID 33711266)
Tissue: Brain
Condition: normal

Marker genes (4):
- SYN1 (synapsin I): experiment (PMID 33711266)
- RBFOX3 (RNA binding fox-1 homolog 3): reported as NEUN; experiment (PMID 33711266)
- MAP2 (microtubule associated protein 2): experiment (PMID 33711266)
- NRCAM (neuronal cell adhesion molecule): experiment (PMID 33711266)
